GO term: aryl hydrocarbon receptor complex
Species: Sus scrofa
Database: Gene Ontology annotations
Description: A protein complex that acts as an aryl hydrocarbon (Ah) receptor. Cytosolic and nuclear Ah receptor complexes have different subunit composition, but both contain the ligand-binding subunit AhR.
Identifier: GO:0034751
Synonyms: AhR complex; AHRC
Parent terms: is a signaling receptor complex; is a intracellular protein-containing complex
Child terms with annotated genes: nuclear aryl hydrocarbon receptor complex (2)
Aspect: cellular component
Evidence codes: IBA biological aspect of ancestor; IEA electronic annotation

Genes annotated directly (1):
- AIP (aryl hydrocarbon receptor interacting protein): part of, IEA

Genes annotated directly: part of, IBA (5):
AHRR, BMAL2, ARNT, BMAL1, AHR
